Organism: Homo sapiens
Source: CellMarker 2.0
Tissue: Bone marrow
Condition: normal

Marker genes (2):
- CD59 (CD59 molecule (CD59 blood group)): experiment (PMID 32735845)
- THBD (thrombomodulin): reported as CD141; experiment (PMID 32735845)

Cell type: Conventional dendritic cell 1(cDC1), Bone marrow
Papers: Differential IRF8 Transcription Factor Requirement Defines Two Pathways of Dendritic Cell Development in Humans. Immunity 2020 (PMID 32735845)
